Gene set: cars
Species: Homo sapiens
Database: Harmonizome dataset GeneRIF Biological Term Annotations
Description: cysteinyl-tRNA synthetase. This gene encodes a class 1 aminoacyl-tRNA synthetase, cysteinyl-tRNA synthetase. Each of the twenty aminoacyl-tRNA synthetases catalyzes the aminoacylation of a specific tRNA or tRNA isoaccepting family with the cognate amino acid. This gene is one of several located near the imprinted gene domain on chromosome 11p15.5, an important tumor-suppressor gene region. Alterations in this region have been associated with Beckwith-Wiedemann syndrome, Wilms tumor, rhabdomyosarcoma, adrenocortical carcinoma, and lung, ovarian and breast cancers. Alternative splicing of this gene results in multiple transcript variants. [provided by RefSeq, Aug 2010] (NCBI Entrez Gene Database, 833)
Set type: biological term
Association: gene-biological term associations from literature-supported statements describing functions of genes
Measurement: association by literature curation

Genes (7):
NR0B1, IL3RA, NR1I3, ALK, CASR, GABBR1, CARS1
